# hsa-miR-374a-3p

Organism: Homo sapiens
Source: DIANA-TarBase v9

Targets supported by HITS-CLIP (72):
- AGO2 (argonaute RISC catalytic component 2)
- AKAP6 (A-kinase anchoring protein 6)
- ANO10 (anoctamin 10)
- ARID3A (AT-rich interaction domain 3A)
- ARPC4 (actin related protein 2/3 complex subunit 4)
- ARPC4-TTLL3 (ARPC4-TTLL3 readthrough)
- ATL3 (atlastin GTPase 3)
- ATP2B1 (ATPase plasma membrane Ca2+ transporting 1)
- ATP2B4 (ATPase plasma membrane Ca2+ transporting 4)
- AZI2 (5-azacytidine induced 2)
- BLTP1 (bridge-like lipid transfer protein family member 1)
- BMPR2 (bone morphogenetic protein receptor type 2)
- BRCC3 (BRCA1/BRCA2-containing complex subunit 3)
- BRDT (bromodomain testis associated)
- BSN (bassoon presynaptic cytomatrix protein)
- BTBD7 (BTB domain containing 7)
- CACNA2D1 (calcium voltage-gated channel auxiliary subunit alpha2delta 1)
- CAMKV (CaM kinase like vesicle associated)
- CCSER2 (coiled-coil serine rich protein 2)
- CDYL2 (chromodomain Y like 2)
- CSDE1 (cold shock domain containing E1)
- CSE1L (chromosome segregation 1 like)
- DMXL1 (Dmx like 1)
- DNM1L (dynamin 1L)
- DR1 (down-regulator of transcription 1)
- EFEMP1 (EGF-like fibulin extracellular matrix protein 1)
- ELP2 (elongator acetyltransferase complex subunit 2)
- ENSG00000272897
- EPB41L1 (erythrocyte membrane protein band 4.1 like 1)
- FAT3 (FAT atypical cadherin 3)
- FRYL (FRY like transcription coactivator)
- GARS1 (glycyl-tRNA synthetase 1)
- GLCE (glucuronic acid epimerase)
- HTRA1 (HtrA serine peptidase 1)
- INTS8 (integrator complex subunit 8)
- ISOC1 (isochorismatase domain containing 1)
- KPNA4 (karyopherin subunit alpha 4)
- MARCHF5 (membrane associated ring-CH-type finger 5)
- MCM3AP (minichromosome maintenance complex component 3 associated protein)
- MMP3 (matrix metallopeptidase 3)
- MYCBP2 (MYC binding protein 2)
- NEK4 (NIMA related kinase 4)
- NFIX (nuclear factor I X)
- NFS1 (NFS1 cysteine desulfurase)
- NRAS (NRAS proto-oncogene, GTPase)
- NSFL1C (NSFL1 cofactor)
- OPHN1 (oligophrenin 1)
- PHKB (phosphorylase kinase regulatory subunit beta)
- PIK3R1 (phosphoinositide-3-kinase regulatory subunit 1)
- RALGAPA1 (Ral GTPase activating protein catalytic subunit alpha 1)
- RFC1 (replication factor C subunit 1)
- RIT1 (Ras like without CAAX 1)
- RNF19A (ring finger protein 19A, RBR E3 ubiquitin protein ligase)
- RPA1 (replication protein A1)
- SCYL2 (SCY1 like pseudokinase 2)
- SLC44A1 (solute carrier family 44 member 1)
- SSB (small RNA binding exonuclease protection factor La)
- STC1 (stanniocalcin 1)
- SUN1 (Sad1 and UNC84 domain containing 1)
- TAOK1 (TAO kinase 1)
- TARBP1 (tRNA guanosine 2 -O-methyltransferase TARBP1)
- TENM3 (teneurin transmembrane protein 3)
- TPBG (trophoblast glycoprotein)
- UBQLN1 (ubiquilin 1)
- UGDH (UDP-glucose 6-dehydrogenase)
- UGGT1 (UDP-glucose glycoprotein glucosyltransferase 1)
- VPS13A (vacuolar protein sorting 13 homolog A)
- WT1 (WT1 transcription factor)
- YPEL2 (yippee like 2)
- ZBTB39 (zinc finger and BTB domain containing 39)
- ZC3H12C (zinc finger CCCH-type containing 12C)
- ZCCHC24 (zinc finger CCHC-type containing 24)

Targets supported by HITS-CLIP, PAR-CLIP (28):
APP, BCORL1, CANX, CASC3, CKAP5, CTDSPL2, DIS3, DNAJA1, ECPAS, FUBP1, G3BP1, GPBP1, GSTM3, IGF2BP3, IPO7, MAP3K7, MICAL3, MYO1B, NIPBL, OS9, PRDX6, PUM2, RAD23A, RC3H2, RSF1,
SEC23B, VCP, ZNF148

Targets supported by PAR-CLIP (835):
AAR2, AASDHPPT, AATF, ABCC1, ABHD10, ABLIM1, ACLY, ACSL3, ACTN4, ADGRA3, ADISSP, AEN, AFF4, AGFG1, AGPAT3, AHDC1, AKAP12, AKAP17A, AKAP8L, AKAP9, AKNA, ALDH18A1, ALDH1A3, AMFR, AMMECR1,
AMMECR1L, ANKLE2, ANKRD11, ANKRD13C, ANKRD46, ANP32A, ANXA1, ANXA11, ANXA3, ANXA5, AP2B1, AP3B1, APEX2, APH1B, APLP2, AR, ARHGAP28, ARHGAP35, ARHGAP5, ARHGEF12, ARHGEF2, ARID1A, ARID2, ARID5A, ARL6IP5,
ARNT, ARPC3, ARPP19, ARRDC3, ARRDC4, ASNS, ASNSD1, ATAD2, ATF5, ATG9A, ATMIN, ATP1A1, ATP2A2, ATP5MF, ATP5PB, ATP6V0D1, ATXN1L, AXL, BAG3, BAP1, BAZ2A, BBX, BICD2, BLTP2, BORA,
BPGM, BPTF, BRD2, BRPF1, BRWD3, BTG1, BUB1, CACUL1, CALR, CALU, CAND1, CAPN13, CAPN14, CAPRIN1, CASKIN2, CBFB, CCDC6, CCDC9, CCND2, CCT2, CCT8, CD44, CDC23, CDC25A, CDC25B,
CDC42BPB, CDK12, CDK16, CDK19, CDK2AP1, CDS2, CELSR2, CENPF, CEP170B, CFL1, CHAC2, CHAF1B, CHCHD10, CHCHD3, CHD2, CHD4, CHD8, CHEK1, CHERP, CHM, CIAPIN1, CIC, CIDEB, CISH, CLASRP,
CLCN2, CLDND1, CLINT1, CLIP1, CLSTN1, CLTC, CLUH, CMPK1, CNNM2, CNOT1, CNOT12, CNP, CNPY3, COA8, COPS7A, COTL1, CPAP, CPD, CREBBP, CRK, CRTAP, CRYZ, CTNNB1, CTR9, CTSL,
CUL3, CUX1, CXCL16, CXXC1, CYFIP1, CYREN, DAB2, DAG1, DAP3, DAXX, DBR1, DCBLD2, DDB1, DDIT3, DDR1, DDX21, DDX23, DDX24, DDX27, DDX39B, DDX3X, DDX47, DDX56, DDX6, DDX60L,
DENND1B, DENND4B, DGKZ, DHCR7, DHX15, DICER1, DLG1, DLL1, DMBX1, DMPK, DNAJB1, DNAJB11, DNAJB4, DNAJC1, DOCK1, DPH1, DSP, DST, DUSP4, DUSP5, DYNC1H1, ECHDC1, EDARADD, EDC4, EDIL3,
EEF1A2, EEF2, EEFSEC, EFTUD2, EHD2, EIF2AK4, EIF2B2, EIF2S2, EIF3A, EIF3B, EIF3D, EIF3F, EIF4E2, EIF4EBP2, EIF4G1, EIF4G2, EIF4H, EIF5, EIF5A2, ELK3, ELP1, ENO1, ENSG00000254692, ENSG00000257390, ERCC6L,
ESPL1, ETS1, ETV5, EXOC7, FAF2, FAM117A, FAM120A, FAM162A, FAM168B, FAM91A1, FANCE, FARSA, FAT1, FBXO11, FBXO45, FGFR2, FKBP9, FLNA, FMR1, FN1, FNDC3B, FNTA, FOXN3, FTSJ1, FUBP3,
FUCA1, GANAB, GATAD2A, GATC, GBA2, GBP3, GCC1, GCN1, GFER, GFM2, GFPT1, GIGYF1, GJC1, GLO1, GLUD1, GLYR1, GMIP, GNG4, GOLGA2, GOLGA4, GOLGA5, GPAT3, GPBP1L1, GPRC5A, GSPT1,
GTF3C3, GTPBP10, GTPBP3, H2AZ1, H2BC12L, HAPSTR1, HBEGF, HCFC1, HCN2, HCN3, HDAC1, HDGF, HDLBP, HECTD1, HECTD4, HEPHL1, HERC2, HIF1A, HIPK2, HMGA2, HNRNPC, HNRNPUL1, HOOK2, HSDL1, HSP90AB1,
HSP90B1, HSPA5, HSPBP1, HTT, HUWE1, ICAM1, IDI1, IFNLR1, IGF2BP1, IGF2R, IL1B, IL6, IMPDH1, INCENP, INPP5E, INPP5F, INSIG1, INSR, INTS14, IP6K1, IP6K2, IPO5, IQGAP1, IRF1, IRS1,
ITGB2, ITPR3, JUNB, JUP, KANSL1, KARS1, KAT6A, KCNH2, KCNJ2, KCNN1, KCTD3, KHNYN, KHSRP, KIAA0232, KIAA1217, KIDINS220, KIF13B, KIF15, KIF21A, KMT2A, KMT2D, KPNA2, KPNA3, KPNA5, KPNB1,
LAMA1, LAPTM4B, LARP1, LARS2, LCP1, LDLR, LEO1, LGR4, LIF, LIMS1, LMNB1, LNPEP, LOXL2, LPCAT1, LRP1, LSM14B, LSM3, LSM5, LSR, LTA4H, LTBR, LZTR1, MACF1, MACROH2A1, MAGOH,
MAN2A1, MAP1B, MAP1LC3B2, MAP3K14, MAP3K3, MAPK1, MAPKAP1, MARK2, MARK4, MATR3, MCM2, MCM5, MCM7, MDFI, MDFIC, MDM2, MDN1, MECP2, MED13, MED13L, MED15, MEF2D, MEPCE, MEST, METTL2B,
MFSD2A, MGA, MIB1, MICB, MIGA2, MKI67, MKS1, MLEC, MMD, MORF4L1, MPZL1, MPZL2, MRPL10, MRPL37, MRPL42, MRPL44, MRPS30, MRPS7, MSL2, MT-ATP6, MT-ND2, MTCH2, MTCL2, MTMR4, MUC5B,
MVB12B, MVD, MYC, MYDGF, MYH2, MYH9, MYL6, MYO18A, MYOF, NAA10, NACC1, NACC2, NCK2, NCKAP1, NCOA2, NDST2, NDUFA12, NDUFA8, NELFA, NFAT5, NFE2L1, NFIC, NFKB1, NFYA, NIPA1,
NKAP, NKAPD1, NMD3, NME1-NME2, NMNAT2, NOP2, NOP56, NQO1, NR1D2, NRBP1, NSD2, NT5E, NTN4, NUDCD3, NUDT5, NUFIP2, NUP205, NUP58, NUP62, NUP93, OCIAD1, OGA, OLR1, ONECUT2, ORMDL3,
P4HB, PABPC1, PABPC4, PAFAH1B1, PALM2AKAP2, PANK1, PANK3, PAPOLA, PARD3, PARP1, PBDC1, PCID2, PCNX1, PDAP1, PDCD11, PDP1, PDRG1, PDS5A, PDXK, PDZD8, PEG10, PFAS, PHACTR4, PHF10, PHF13,
PHF8, PHLDA1, PI4KB, PIEZO1, PINK1, PIP4K2A, PITPNB, PITPNM3, PKM, PKN2, PLAUR, PLEC, PLEKHB2, PLEKHH1, PLPP2, PML, POLE3, PPIE, PPIG, PPP1CC, PPP1R10, PPP1R13L, PPP1R15A, PPP1R18, PPP2R3C,
PPP2R5D, PPP4R3A, PPTC7, PRDX1, PREP, PRICKLE4, PRKCA, PRKCSH, PROSER3, PRPF8, PRR14L, PRRC2A, PRRC2C, PSEN1, PSMA1, PSMB1, PSMB7, PSMC2, PSMC4, PSMD9, PSME3, PSMG4, PTBP3, PTER, PTPRJ,
PTPRS, PTPRU, PTTG1IP, PUS3, PVR, PXDNL, PYGO1, QKI, RAB22A, RAB9A, RAD21, RAF1, RALGAPB, RAP2A, RAPGEF1, RAPGEF6, RB1CC1, RBBP7, RBM12, RBM25, RBM33, RBM4, RBMS2, RCC1, RDH11,
RECK, REEP3, RETREG3, RETSAT, RFC2, RGS3, RHOA, RHOF, RITA1, RND2, RNF11, RNF13, RNF141, RNF150, RNF187, RNF20, RNF4, RNPEPL1, RPL19, RPL3, RPL4, RPLP1, RPN1, RPS16, RPS23,
RPS4X, RPS6KA3, RPS9, RRP12, RRP15, RTCB, RTF2, RTN4RL2, RTTN, S100A10, S100A6, S1PR1, SAAL1, SAFB, SAP18, SART3, SAT1, SBF1, SBNO2, SCAF1, SCRIB, SCRN1, SELENOF, SELENOI, SELENOW,
SEMA4A, SEMA6D, SENP6, SEPTIN6, SEPTIN9, SERINC3, SERPINH1, SET, SETD5, SETD7, SF1, SF3B2, SF3B3, SGMS2, SHROOM3, SHTN1, SIAH2, SIK1, SLC12A2, SLC18A3, SLC25A28, SLC25A33, SLC38A2, SLC4A2, SLC71A2,
SLC7A1, SLC7A11, SLC7A6OS, SLC9A3, SLIRP, SMAD5, SMARCA4, SMARCD1, SMCR8, SMG7, SMIM20, SMNDC1, SNRNP200, SNTB2, SNX12, SON, SOX4, SPAG9, SPATA33, SPATS2, SPEN, SPTBN1, SPTLC3, SRCAP, SREK1IP1,
SRP72, SRRM2, SRSF10, SRSF3, SSR2, ST14, ST3GAL5, STAG2, STAT3, STAU1, STIM1, STIP1, STK3, STK35, STK4, STMN1, STRIP1, SUPT6H, SYNRG, SYVN1, TAB2, TADA2A, TAF15, TAF3, TAF8,
TAOK2, TASOR2, TBC1D2, TBCD, TBK1, TESK1, TET3, TFCP2, TFG, TGFA, THAP10, THRAP3, THUMPD3, TIMP2, TIPE1, TIPIN, TLK1, TMBIM4, TMEM123, TMEM127, TMEM38B, TMEM63B, TMEM64, TMEM87A, TMPO,
TNPO1, TNRC18, TNRC6A, TNRC6C, TONSL, TPD52L1, TPR, TRAPPC3, TRIM14, TRIM2, TRIM33, TRIP10, TRRAP, TSC1, TSC22D2, TSHZ1, TSPYL2, TSR1, TSR2, TTC33, TTC39A, TULP3, TUT1, TWNK, TXNDC11,
UBAP2L, UBB, UBC, UBE2D1, UBE2D2, UBE2E1, UBE2G2, UBE2Q2, UBE2T, UBN1, UBN2, UBR4, UBR7, UBXN7, UHMK1, UHRF2, USP1, USP11, USP15, USP22, USP38, USP7, UTP11, UTP20, UVSSA,
VCL, VCPIP1, VCPKMT, VMA12, VPS33A, VPS51, WARS2, WBP11, WDR26, WDR33, WDR35, WDR45B, WDR59, WHAMM, WWC1, XRCC5, XRCC6, XRN2, XRRA1, YARS2, YEATS2, YOD1, YTHDF3, YWHAB, YY1,
ZBTB11, ZBTB2, ZBTB3, ZBTB38, ZC3H18, ZC3H7B, ZCCHC14, ZFP36L1, ZFR, ZHX1, ZIC2, ZMIZ2, ZMPSTE24, ZMYND19, ZNF24, ZNF281, ZNF292, ZNF367, ZNF430, ZNF460, ZNF470, ZNF493, ZNF507, ZNF513, ZNF532,
ZNF570, ZNF675, ZNF696, ZNF708, ZNF721, ZNF778, ZNF804A, ZNFX1, ZSCAN29, ZYG11B

Targets supported by PAR-CLIP, qCLASH (1):
- HSP90AA1 (heat shock protein 90 alpha family class A member 1)

Targets supported by qCLASH (1):
- MT-ND4 (mitochondrially encoded NADH dehydrogenase 4)
